Transcription factor: GFI1B (growth factor independent 1B transcriptional repressor) (part 2 of 3)
Species: Homo sapiens
Database: TFLink, small- and large-scale evidence

Targets, continued:
ZNF430 TMEM223 GPR146 RBL1 MTG2 CFAP126 BEX4 KBTBD2 CACUL1 CRYAB DRG1 LRP10 ACP1 TLE4 SHROOM1 XKR9 ELOVL1 SMIM8 AKAP13 ZFP69 BLOC1S2 MAJIN RAI1 POC5 THEM6
ACSL4 SNAI2 ZNF174 FAM174C GPR183 E2F2 BUD31 CCT7 PRDX5 HCN3 INTS15 RPN2 CCDC126 CYB561 ATP6V1B2 GOLGA4 COPS6 TSLIG1 CDKL5 MAD2L1 TIAL1 MAP3K7 TP53INP1 NSL1 RECQL5
ZNF148 OR51B2 ZNF622 POLR2K ADGRG1 RPL10 TCERG1 RB1 SNRNP48 B3GALT4 DYNC2I2 SLC25A36 NKG7 USP31 SFSWAP KPNA4 PCOLCE ZNF496 CEP85 STEAP3 CSF2 ATP7B PLS1 IGLV9-49 SAMD4A
ANKRD13A SMIM5 SLC33A2 METTL4 FDFT1 LTO1 UBR1 RAB3D JOSD2 C19orf44 CCDC28A-AS1 S100A14 AIP RTF1 UBTD2 SSR3 RYR1 CA2 CEP57 FBXO4 RPL36A NCEH1 LRP2 RNPS1 ARFIP2
TMCO6 ZNF69 ATP6V0E2 SLC38A8 DNM3 KPNA2 CD80 TBX10 RAI14 ZNF579 PTCD1 CHMP1B STAU1 ACOT8 FUZ TAPBP GNL1 ZNF776 TRBV14 CD55 RALA RRN3 CD69 ATP5MG ZNF584
GHRH CABP1 NRIP3 LRRC58 GNPNAT1 DCAF17 MSANTD4 IL4R DYRK1A NOL3 DHCR24 GAR1 MAP3K9 EBF1 ZNF852 CC2D1A CREB3L1 NSUN5 PIWIL4 FERMT1 EXPH5 PTP4A2 METTL8 FRAT2 HIF3A
SMAD6 ANKRD13D SUPT20H ZNF696 RAD51C MAP2K4 RPP38 PCDH17 RNPEPL1 PROSER1 RBM33 AUH ING2 CFAP97 TTC7A ZBTB25 SLC35D1 CALM2 CYTH1 ATP5F1D FAT1 SNX13 ATXN2 KAZALD1 TXNDC17
CBX3 LSS TSR2 HDDC2 CRBN SLCO3A1 AKAP11 TSPOAP1 LEPR ZNF669 LRP5L DTWD2 GPX4 NDUFA9 MBIP HKDC1 BBS12 SNAPC1 MARF1 AIM2 TRMT10C GATD1 FAAP100 CYSTM1 THAP3
ZNF8 AKIP1 CHCHD3 LBX2 UBE3C TM7SF3 TMEM65 FMNL2 ZNF804B AAMDC KDM8 ZNF639 LRIG3 TCTN3 WDR70 CDC40 FITM2 AARS1 KLHDC9 TLR5 ATP6V0B PGAP6 TTC22 PLXDC1 PTEN
PSMB3 COX6B1 NICN1 OR2AT4 GPATCH2L JMY MBD6 IRX5 CCT6B HEATR5B RNF141 BHLHA15 KMT5A SRGAP2 NDC80 SNX14 SDCCAG8 LYPD5 LRRC74B ASAP1 GSK3A LCMT2 SUPT5H NFE2 TPCN2
AUNIP CSAG1 SLC2A8 ASCC2 ADD2 GBF1 ANKRD33 GUSB SCAND3 COQ8B STX16-NPEPL1 AK7 MORC3 NFRKB MINDY4 SFT2D1 MAP3K10 CCDC87 KATNA1 CUL3 C18orf54 ORMDL2 H2AZ1 POFUT4 PLAGL2
PRP4K ZFPM2 TMEM120B COIL ANXA1 BRCC3 EGLN2 HIGD2A TADA3 CIB2 NANP NASP MANBA SPHK2 ARL4A ALKBH7 COX14 AP2A2 TBC1D10C FBXL20 SMNDC1 RMC1 CXorf58 NDUFA3 PRMT1
APRT KIF13A H1-0 PRXL2B AACS NHERF1 PLEKHH2 MIP IL1R1 MRPL58 PLPPR2 CFAP69 PEX14 PAQR7 AGK THBD PSME3 GALNT12 CHD6 TRAPPC9 ARID5A HDDC3 ZXDC PURG CEP350
FOXP1 ZNF585B NR0B2 ADSS1 MTURN AHCYL1 ZDHHC2 MRPS30 PDCD2 PNN SP140 TNFAIP3 SH3BGRL BTBD7 HES7 PDE6D POLRMT ABHD14A-ACY1 OSBPL6 BMP1 METTL2A OASL POLD1 TUBGCP6 ILRUN
ERMP1 COX10 POLR1D SBDS TAF5L NDUFA5 HSPG2 COX19 SEMA7A BLOC1S1 YWHAB ZBTB43 SLC6A9 MYL7 CENPBD1P ZNF324B TMEM185A BICRAL CWC25 REC114 C1QBP HESX1 STON2 SOX7 MOK
GABARAPL2 HMGN2 FAM53C BBS9 NLN PEX26 TNR RPL28 NOSIP MAGOHB GTF2A1 NUDT19 PHKG2 UQCRQ GAN GFY C6orf136 C22orf23 IFI27L1 ST6GALNAC1 HOXA6 IFT70A RND2 TENM3 ABCF3
SLC25A19 SAXO1 CEP44 RPS6KC1 NBEAL2 HMCES TMEM238 CCAR1 DGKA GCLM SLC6A17 ECT2 ESR2 SCN5A KIF3C SLC26A6 RNF169 YBX2 MIA3 EID1 YTHDF2 YPEL1 EIF4EBP2 SLC16A5 RAG1
PLEKHH3 MBNL1 PITPNB TIA1 POLR2J3 CIT TUBA1C VKORC1 NPLOC4 GDPD4 MOV10 FAM227A PNMA1 SETX CNOT1 CSPP1 STX10 ZBED6 URB1 VAV2 ZMYND8 SEC11A CDH22 SLC23A3 ZNF322
SLC66A1 RPL36AL CASK MED11 RRP1 IGF2R LUC7L3 FBXO7 CENPS HOMEZ ZNF260 TTC39A EXOSC7 TRIM21 ATXN7L3 GNPAT HAPLN3 SCAPER ZC2HC1C PAPOLA RAB40B RBX1 GTPBP2 CD93 ARHGAP15
AKAP9 ATP11A ACTR8 CBR4 HYAL3 CCDC88C KALRN PAFAH1B1 CBX6 CBX8 PRRC2B MIEF2 L3HYPDH ABCD4 PLIN5 SOX13 NOP10 RPS25 NR4A3 PDLIM5 MAU2 CCNC ZNF607 INTS12 AK4
MASTL SLC71A1 KIF13B AKAP1 RCAN1 ZNF25 LSM1 RABAC1 RRP7A NEMP2 MADCAM1 UBAP1L FOSB TAC4 KIF5B MYO18B CDR2L CDC23 BTN3A1 ADCK2 STAU2 TGS1 AHNAK2 NT5C1A SNW1
PRELID3A ADK TRIM6-TRIM34 SLC35F5 DHRS13 BNIP3L URM1 TMEM232 DECR1 LMAN2 ANXA2 DUT SMIM10L1 PCNT GPSM3 PDAP1 C11orf24 ZNF285 PIGA UBL7 RDX DHX9 SNRPC C2orf42 ZNF526
H2BC11 FNBP1 SGPL1 USP5 FAF1 RPRD1B RAB1A WDR35 KPNA1 NSUN2 AKAP8L B4GALT1 SLC16A1 TMEM50B PDIA6 MAP2K5 TTI1 TENT5C TMEM126A ALKBH2 SATB2 KLHL2 ASF1A EFCAB5 H2AC12
SRSF1 PI4K2A TIMM10 RNF214 DNAAF6 NRDC SMG9 ARMC12 FRS3 PLCH1 AKT1S1 AREG PLEKHB2 ZBTB32 TEAD3 DAXX MERTK MDM2 LATS1 IPO4 SLAIN2 BCO2 LOC441493 MRPL18 RNASEL
PIM3 USO1 QTRT2 OSBP SDHA COQ2 UQCC4 HSPB2-C11orf52 GNPTAB PPDPF ATRAID CACYBP SKP2 KMT2B CCDC124 CFAP184 MDM4 TOMM34 TCOF1 NCAPH SARS2 ENTPD6 MINDY3 SLC22A11 PPP5C
POP4 SYCP2L SLC25A40 CRLF3 SPAST HEYL MYH10 CHKB-CPT1B DCAF16 NEK6 RAB11FIP1 RBM27 SLC35B4 OXSM ADRM1 DIPK1A TK2 GPRIN1 RNF157 BIVM HAGHL SCAF8 ZNF581 DCTN5 PITPNA
AMOTL1 CLSTN1 HMGCR NIPAL1 TOMM22 ERAP1 ZNF567 TCF19 PPBP LAS1L CBLN3 RBMX2 DIO1 IGLV3-19 ARRB1 EFHD2 ABCB9 PPP1R26 ZFAND1 PPM1J DBT MACF1 TAF1B TRUB1 CHST14
SIRT6 HOXD12 ZCCHC8 CDKN2C GART TMEM219 TMED8 KMT5B NUP153 RIOK2 LRPAP1 OCA2 APPBP2 KIF4A CHAF1B TMTC4 MDK EMC8 TIMMDC1 B4GALT2 GPN2 USP34 EIF2S3 ZNF555 SNRPE
ARL1 GMNN GANC JAGN1 TBCCD1 BCL2L2 BOLA1 PSAT1 MEX3B TMEM74B PPP1R35 WARS2 TBC1D13 PDZK1IP1 PURB FEN1 SSBP2 AGL WHAMM STMN3 MARCHF4 IGLV10-54 CCDC8 EIF2AK4 CLEC11A
ZNF655 UPK3BL1 NPR1 PLEKHM3 NEDD8 ASPH CENPC BLTP2 RIIAD1 CPZ DONSON FBXO31 BRCA2 WDR20 BET1 AGA KLHL36 DDX31 ARVCF POLR3D FOXP4 DSCR4 ZKSCAN1 ZNF37A MARCHF2
DUXB ZNF436 NDUFV2 TTC14 ESRRA ATF5 SEC16A MKNK2 MOB3B FGD1 XRRA1 H2AC7 GRHL1 IKZF4 TLCD4 XPR1 FAM218A INCENP AFF4 ANKMY2 TTI2 ITGB7 NKPD1 SNRNP25 ATOH8
EIF2B3 DHRSX VSIR SEC61G CDC20 HNRNPUL2 BCLAF1 NR2F1 STRBP CCP110 MEPCE ZNF280C RRBP1 CHKB VARS1 CIART KIF6 KIRREL1 AMACR DORIP1 REPS2 ZNF768 ZNF195 DYNC1I2 SLC46A3
SGO1 MTFR2 SUPT4H1 AKR1B1 DISP3 PNPLA1 CNOT12 ILDR2 CRYZL1 PNRC2 MALT1 USF1 DRC5 ARFIP1 THAP1 FIS1 HEMGN ZNF630 TRIM8 SEMA5B CCDC86 LMTK3 M6PR COL23A1 TTC17
PRR18 BTG2 RPS6KA4 NOL10 CDC42EP4 CNOT10 EFCAB13 MMADHC CTU2 RIPOR1 PACS1 PPHLN1 PDIK1L ZNF503 RAP1GAP MRM1 TOP6BL SNX25 POLA2 ABCB10 STN1 MGST2 RAPGEF6 CDA KDM6A
ZNF318 ELP3 TXNDC11 LRRC57 GOLIM4 CHD8 GAS2L3 TIGD5 TRIB2 WDR77 TAB1 TMEM97 PRKD3 BDP1 SLFN5 NLRP1 ZNF300 NGLY1 BZW2 BCR MSH4 TANGO2 ASB5 ZZZ3 JPT2
CAMTA2 PACRG TRA2B DEPP1 IER3IP1 NKX3-2 SLC25A23 KDM4B B4GALNT1 ASB16 SYNRG HIBADH PDLIM7 RER1 MYO1H C19orf12 PHF3 RC3H2 PKNOX1 SNRPG ARAF PGBD1 SLC25A35 LRRC59 ZGPAT
EEF1E1 SEC14L5 KANSL3 GUF1 KYAT1 BTBD2 PAAF1 TSACC ART4 TAB3 CALM1 MPZL1 YPEL2 POLD4 IGLV2-33 DRC10 FAM219B ABCE1 CHST11 TEX30 RPL23A RNF149 GCAT TIGD3 LEF1
CDKL3 PLCL1 SLC35B3 SRPK1 DACT3 UBAC2 DUSP16 UFSP2 DOK2 PIK3R2 TMEM11 TPST1 GPATCH4 CNPY4 ZNF813 RAB2B MEA1 PARP3 DSCR8 PAXBP1 ZNF280A HMGXB3 CCDC127 ZNF502 DTD2
MEX3C NANS SDSL MYT1 MLLT10 ZNF329 RETREG2 ACTR3B APC2 RSRC1 KATNIP ZMYM5 FAM221B CD274 TCHP TOLLIP SAMD8 PEX13 ERVK3-1 AFG2A SLK SLC12A9 SUPT7L NUDT9 ABTB2
ELOVL4 OVOL3 LMAN2L GPR19 PPP1R15A KCNA7 KLK12 VMA21 SFXN3 STK3 TRIB3 UFSP1 HDAC3 VMA22 CLN5 NUDT22 SORD DHX33 ZDHHC24 DESI2 SKP1 PLCE1 ACIN1 NSD2 OBSCN-AS1
VPS25 MTOR PMF1 MATR3 TRIM52 CDC37 TWF2 PDZD2 C3orf38 RIPK2 RFFL PCYT2 CIMAP3 HSPA6 BFAR ARFGAP3 RASGRP4 AGPAT2 PLSCR2 NUTM1 PPARD USP22 UBXN11 DPYSL5 LARS1
PPIH CYP39A1 FOXO4 MICALL2 SIRT7 KCNQ5 QKI TIGD6 CERS5 IL12A PSMA4 HACE1 C8orf44 CNTNAP2 SPRY1 SYP FBXW4 RABGGTA WFDC3 GABARAPL1 ZFP1 ZBTB7B PTGFRN ZBTB44 GNA11
RPGR SREK1IP1 HARBI1 NLGN1 UBR4 ZNF426 FKBP8 FLYWCH2 WDR18 INTS3 NOL6 DPH7 SEC23A TUBB6 TNFAIP2 C1orf35 PPP2CA ZNF133 GXYLT2 ATP5F1B ABHD12 HHIP FLII YIPF5 CCDC91
SELPLG SIAH2 KIF3A UST KSR1 HMBS AGPAT4 FBXO45 CALML4 CIMIP5 SPMIP4 LIN37 H2AC21 KMT2D LEPROTL1 STAMBP SEC14L1 FRMD5 KCTD20 BCAR3 TLN1 KDELR2 HOXC9 TERF1 GCLC
CEACAM18 MYO18A MAN2A1 HAVCR2 OR51B5 TRAK1 SCRN3 WDR59 RPL22 PTPA RFWD3 SHPK TDG RABGEF1 CHTF18 TAF1C HSDL2 FAM168A ZNF554 ZNF165 NDE1 PDCL R3HDM1 TXNDC12 SMARCD2
PLA2G6 UBE2G1 TAS1R1 MRPS15 SH3BGRL2 C3orf86P EEA1 CSTPP1 PPM1G NFAT5 RILPL1 EIF4A3 ANKRA2 ENY2 STX4 SAP130 KIF5C TFB2M ZFP36L1 PIGO ARHGAP11A MICOS10 ZNF613 RIOX2 ATP2B4
BLCAP COMMD7 LRMDA CD59 EPRS1 PHYHIP CLDN6 POMK ATG5 CEP95 SLC25A24 THAP6 C1orf116 PRPF19 ACOT13 ZC3H12C LEMD2 POLR1G ZNF497 HAUS2 FCRLA TRIP13 CLDND1 REV3L RAB3B
EIF2AK3 MAP2K2 CDCA2 RPL17 ZFYVE21 CCDC93 MAGEA12 ZBTB33 THUMPD1 PSPH SCARF2 DDX46 ABCC1 QSOX1 ANAPC5 NCOA2 TERF2 ADRA2C VAC14 SPAG5 NUP62 LRRC8B ASPHD2 RWDD1 EHMT2
ARL6IP5 WIPI1 XPA ATP1A1 LIPG ZSWIM7 ZNF41 HBG1 CUL7 TDRKH DDX27 NMT1 TUBB MRPL40 GTPBP8 BCL2L12 KDELR3 TM7SF2 LPIN3 BRD3OS PPP2R3C HPX THRSP AGBL3 CASKIN2
COPS7B XXYLT1 TCFL5 PREB GOSR2 GIPC1 TXN RCL1 GAA POLR3K MITF GIP FBL ZNF721 ABT1 MAGEH1 STX18 KAT5 EEIG1 ZFAND2A TFAP4 TMEM263 TBC1D12 JAG2 CD2BP2
AMPD3 FOXH1 MBOAT7 BCAS4 DAP SLC26A2 PAK2 ZNF487 PCDH9 FANCA ST8SIA6 ZNF467 SRRM5 ZNF592 PTGES3L SLC12A2 SLC17A5 ERV3-1 XRCC4 FAM3A IL20 MYL5 ZNF449 TCIRG1 SALL2
FOXO1 SBK3 ARHGEF18 TOB2 EIF4B INSR MFSD8 COX7B STARD9 BIVM-ERCC5 GLRX5 RNFT1 CCBE1 TIMP1 CMBL CERCAM ANKRD54 ADCY4 SECISBP2L COX16 POGLUT3 RPTOR DYNLRB1 TMEM128 TMED1
IDUA ASCC3 LMBRD2 ITGB3 EXOC4 IGF1R PPIP5K2 ATAD1 NDUFAF6 HDIP1 INPP5E CDH24 NFIL3 LACTB2 METTL26 ZSCAN32 SLC45A3 PPIL2 CMKLR2 ZNF79 VAPB PCDHGA12 HNRNPH3 ZHX1 PPP6R2
FNIP2 CD6 WNT1 PUS3 NEMF NKAP SLC9B1 SLC16A6 TNFSF12 TEX10 SGK3 FYCO1 ZNF485 FHL3 UBR3 ADAR RAB30 RPS27 RHPN1 CCNL2 TTF1 PHF23 HARS2 MAN1A2 ZNF257
FASTKD3 ZNF891 GIPC2 ILF2 TDRD12 IL6ST USHBP1 IGLV1-47 CABYR VPS16 SUSD4 FAM219A PTGDR UBQLN1 SELENON PDCD5 DGCR8 WDR13 MAN2C1 TMEM170B DUSP7 H4C1 FBXL4 HSPA13 SP3
UPP2 LCTL PANK1 CACFD1 PRSS50 FAM222A ALG2 SLC15A4 CENPN TMEM237 FANCM NXPH3 FICD C15orf61 ALG6 GLB1 TRIR ITGB2 NCBP3 UBE2O STX17 RNF41 ENTPD8 HECA SLC41A2
MOSPD1 MAP4 CKAP2 POT1 NAPG KIN UBE2A NHP2 NAA25 CBLL1 PAFAH1B2 DCAF11 SNRPA1 IGF2BP2 TNIP1 CLTB CCDC18 OSBPL1A ALDH3B1 ACOX1 SDHAF2 C11orf68 SH3BGR PRADC1 RPL6
RCAN2 NDUFAF8 LHX4 MAPK8 SUGT1 MTR C5orf47 ANP32E ZNF425 PLGRKT STIL MEF2B NUMB ZNF354B GTF3C3 ZNF35 COQ6 DPM1 REX1BD IPPK EIF4A2 NDUFS4 PRKACB UBE2G2 STX5
CSTF1 NUDT8 UBR2 SCARB2 CCDC22 MAFG SETD5 HSPA1L UFC1 MYRIP LSR ZNF281 NUDT7 CENPT HNRNPDL UBAP2 BNIP3 KLHDC2 UGGT1 SFXN4 RNF114 MEIOSIN CINP PXMP2 CLTC
GTF3C2 UNC50 VPS54 VILL ISYNA1 RNF146 METTL27 FANCL HIGD2B DTWD1 PIGY THAP8 OARD1 FBXO30 CTNNBIP1 DGCR2 CAAP1 KIF22 GZF1 KDM3A PPP4R3A TRIP10 GRPEL2 KCNJ11 GMEB2
VASP CCDC186 ITPRIP DNAAF5 TRPM7 MEX3D CCDC78 CDH23 RAP1GDS1 CWC15 UQCRB SLC12A6 TRMO IARS1 WDR75 CLCN6 POLR1F KLHL25 POLR3C EXOC3L4 CSHL1 SPATS2L RDM1 DENND4C SLC44A1
RAB40C JMJD7 DIS3L MOB1B FGF5 PDZK1 IFNGR1 ZFAND6 UCP3 SLC68A1 PRPF18 GFOD2 ZFTRAF1 SRSF10 CKS1B ERLN FSBP CHTF8 RPUSD4 EIF3L TMEM102 TEPSIN SNCB WDFY1 WWP1
SEPTIN7 RNF168 UBA2 API5 PSMD10 STARD3 MAP1A RUFY1 ZNF200 NCBP2AS2 SLC7A5 FRG1 PHOSPHO2 TCTN1 EHD4 KANK2 NOL7 ADD1 PDXP HSPE1-MOB4 CEP57L1 VSIG10 SPECC1L RPL19 PHF6
ZNF326 FBXO5 WDR81 CITED2 FLYWCH1 KIAA1671 DGKD HSBP1 SEC22C ZNF180 VPS18 RPS4X USP54 XRCC3 FASTK CTTNBP2NL RBMXL1 FMC1 SEL1L ANXA4 WASF1 U2SURP OSCAR ALG13 FAM234A
IFT56 FBXL19 GPR153 C2 ARHGAP28 PAK4 INO80B ZCCHC7 POLE ZKSCAN3 FCGRT SHMT2 PLEKHA1 SAPCD2 GABRE RNF34 MKNK1 DDX19B EIF4G3 METAP1D TUBE1 OBSL1 MAEA GPBP1 OTUB2
HSF1 FRK GXYLT1 NHSL3 PEF1 CMPK1 USP4 VMAC TNNI3K UNG AARS2 NCOA1 RSPH3 TNPO2 ERCC4 DCAF8 NCLN PSMA5 SPATA2 SC5D RNF2 SPEN PPIB C1orf232 DCPH1
ZNF81 DPAGT1 FCER2 AGPAT5 DNAAF9 KCTD15 TIPE1 MUL1 ENSA CEP19 ACLY TM6SF1 PCSK7 MTHFSD OTUD1 STARD7 HCCS PSD CCDC191 MATCAP2 TMEM50A TREX1 S1PR1 RAB2A CEP83
STYXL1 PCDHB2 TSNAXIP1 NAT10 HPS4 CPNE1 PRDM15 VPS52 EPB41L2 SLC12A5 YWHAG USP42 DDRGK1 LILRA2 EIF2B1 BCL6B WDR48 IFT54 MRPL46 DEPDC5 BLOC1S6 HCN2 ANKRD55 SLC35A2 PHB2
CAVIN2 PCED1A PWWP2A NUDT15 TXLNA NPHP1 PTK2 CLDN15 KIFC3 TYSND1 PARD3 TM2D2 APOC2 BOLA3 KLF3 NOP58 KCTD9 SNUPN BTRC TTC5 SH3BP1 ARL2 UROS WDR45 SS18
LMBRD1 KPNA6 PLEKHG2 MED13 POU3F2 HELQ SLC2A3 QPRT POLR2J2 ZRANB2 EPG5 PALB2 SDR39U1 EMC6 GNPDA2 MAGED2 PTGES3 TAF3 MOGS TRIM2 BICDL1 NPR2 EDEM1 LRRC20 PTAR1
PPP1R7 NR1H2 GADD45A SYNCRIP HTRA2 CITED4 REXO5 ZNF775 STIP1 GLUD2 NDUFB4 NPAT PPT2 NLGN2 GLRX SKA3 CDC7 SENP3 IFI6 BCL2L13 WT1 LETM1 POLR2D IL40 NELFE
PGLS KTI12 ELN SMURF1 ETV1 HNRNPH1 TBC1D32 EIF3G LRRC27 THAP2 CIPC MMS19 PYROXD1 FPR3 ZFYVE27 PTPN23 ASAH1 SIN3B PLA2G4B NFX1 PRELID2 SIRT5 B3GNT6 MLXIP USP19
PQBP1 TAL1 C2orf76 GSTA4 TRABD2B PPP1R3D KIAA0319 CDKAL1 KGD4 VCF2 WDR54 ARHGEF3 MED20 FN3KRP TP53INP2 CSTF2 CYB561D1 NOL8 EIF4G2 BABAM1 CHMP4C RRP36 LIN28A PRKCQ PIBF1
FUS B3GNT2 PAFAH2 PSMD3 FAM47E RAB5B ZNF624 CPSF4 NBPF1 MAGI3 MRPS11 SYK ATP6V1G2-DDX39B ZNF763 VDAC2 NELFCD SAE1 ATF6B PLXNB3 ARFGAP2 PLSCR3 PPME1 TTPAL KCNC3 GOLPH3L
NGFR R3HCC1L IRGQ ABHD6 PAK6 CRKL C2orf92 CALCOCO1 GUK1 LYRM4 DUS1L TBC1D22A LTBP1 ALKBH1 SUPV3L1 VAMP4 RTN4R POLR2A CELSR3 LPGAT1 KIF20A EXT1 NUMBL RFTN1 GAS2
RND1 PRKCI PPM1E GATM LSM11 NCKAP5L REEP4 KIF2A BAD MAPKAPK5 TMEM175 H2BC9 MMD FOS METTL13 ELL CLTA HPGD IPO11 R3HDM2 MYC STMN1 ZNF44 DDX3X NUDCD2
ABHD18 RAB11A SACK1E HGH1 RTN4 ISCA2 SELENOK TMEM131 TRIM44 PGP SMC3 COMMD8 PTPN1 P2RX6 DFFA DTX3L SIRT1 EXO5 PRRC1 ENTPD2 TAF1 ASB1 MARK3 DNAJC19 VWA5A
CBX2 TRAP1 NUDCD3 SBF1 NIPSNAP3A KLHL26 FOXM1 FGFRL1 ETAA1 DAZAP1 TPH2 AARSD1 MGRN1 RASD1 CENPB SUPT16H KIF11 PLEKHJ1 ITGA2B KIF9 USP2 CENPF CREB3 ABCC5 DAB1
ICAM4 MAN2B2 PCSK9 ZNF827 LEPROT ALS2 RPRD1A MRFAP1L1 CLVS1 TASP1 YEATS2 DARS2 RBBP8 SRPK3 TYW5 CEP135 HCFC2 MOCOS PCBD2 TIMM8B PACRGL GNB3 MAPK9 MCPH1 LRGUK
ADNP TREM1 ZNF92 BCL9L ZNF316 UBE2K ZNF138 ADCK5 PRRT1 PYCR2 GARIN5A ABLIM2 C12orf76 PSMG1 TEAD1 EMC10 MAF1 ACY1 KRT19 KCNG1 RPS8 HMGB1 DBI CDC34 BRD3
ZKSCAN8 PHOSPHO1 ITFG2 SPECC1 ZNF383 SMARCA5 SKIC8 TULP3 CCDC70 DTNBP1 ALG14 MCAM SPACA6 TMEM161B CARHSP1 BCAT1 PIGP STYK1 FSD1L UTP11 HERC1 TUBD1 SORCS2 WIPF2 PACSIN2
NFKB1 ZNF207 ZNF557 TEX22 PIK3CB CHST13 ZNF629 ATG2B FAM117A SPIRE1 PTPN18 AGPAT1 FBXO6 RSF1 WDPCP MMP11 TMEM38A NFKBIE ATP5MC3 GLIS1 OSBPL7 SLC30A7 PLA2G15 GMIP AP2A1
SFMBT1 MECR RPA1 TMEM33 SH2B3 RRAGA VRTN POGLUT2 PRF1 GTPBP10 POGLUT1 ESRP1 AGRN ARFGAP1 FAM78B ZNF691 HSP90AB1 PYGB MYDGF AMFR MST1 SLC9D1 ZNF552 MORC2 UIMC1
SHLD1 ZCCHC9 CLHC1 NARS1 RUBCN USP35 POLA1 ADAM15 WDFY2 MFNG TRIM67 KCNN3 HEXIM1 CATIP PHF5A RAPGEF2 ZNF746 CPSF2 LOC112694756 ANXA11 ALDH1L1 EIF3K FHL2 POLR3B TAF6
NIBAN1 ZNF670 CAGE1 CORO1B SLC25A16 ZMIZ1 XRCC6 REEP6 C11orf98 NAPB PRRG2 SLC39A11 SPRTN PFKL NFATC3 TMEM164 MED23 FRAT1 ARK2N CNOT4 CD63 RBCK1 ANKRD37 SOX18 KDM7A
PROS1 ANKRD63 ACP6 EPC1 JUND TBCC MLC1 PSAP ZNF641 TMEM158 HDAC2 TMEM18 DPY30 ZNF695 MKI67 CDK20 PAAT NUP188 SLC16A13 ZNF805 GGA1 TRAF6 RASSF5 POM121 FCHO2
RALGAPB PTDSS1 ZNF888 KAT14 SLC20A2 TDRD7 MIOS KIDINS220 MANEA BRI3BP ITSN1 MICB HMOX2 SMS ATXN1L MLLT3 PDIA3 ERF WSB2 CFAP298 GIGYF2 GAD1 FUCA1 SNPH PFDN5
DDX54 ZNF865 CFP AMN1 GSTM2 TSNARE1 SH2D4B CEP170 FTL KCTD5 SCRN2 SDC3 BAIAP2L1 NFU1 KCNE3 METAP1 BORCS5 SP5 TAF6L SNN ZNF75A CSPG4 CFAP95 TNFRSF25 SDF4
IDE NEK7 TARS2 PIH1D1 NDUFB9 ANKRD45 LCNL1 BCDIN3D POLD3 WDTC1 HTR5A MRPL15 GIGYF1 DRC3 SPTBN4 PLEC OTOP3 NIPA1 ASDURF POU4F1 ARHGEF15 MYO19 PYURF CRLS1 SHLD3
LOC645967 POP7 PHKG1 KDM1B POLR2M LHX3 LRRCC1 GIMAP8 ATP23 CDC27 VPS4B SMCO4 HMGA1 HAO2 FBXW7 ACAP3 PRSS27 PGK1 PEAR1 FAM228B AOC2 MZT2B CXCL2 PAF1 LGR4
MED13L HNRNPA1 PCDHGB3 ITGA5 ZFP91 HOXA9 NOP53 EFNB2 ATP6AP2 MAD2L1BP KCND2 C9orf85 PSIP1 IGSF23 TAFAZZIN PARP6 DCAKD CFAP119 SNRPF ZC3H4 CANX MESD SEMA6C MMP15 LRRC32
INO80C ASCC1 SYNGAP1 C5orf15 ADGRD1 TSGA10 SET KPNA3 TICRR B9D2 EIF3B SEMA4C GNAZ LYL1 UBE2Q1 VASN NT5DC3 RPF1 CARD19 HSD17B11 MCCC2 PCED1B MTRF1L FAM120AOS ANKRD35
ZNF3 TTC23 DNAI4 ZFP36L2 ZNF397 SDE2 NDUFAB1 DMWD REL LARP7 MBOAT2 BCAM WSCD2 TRMT1L PSEN2 TPCN1 PDK3 AVEN ANKRD9 PPP1R9B SRSF7 RIPOR3 EIF2S1 AP1AR GALNT1
PRELID1 SUCO POLB HAX1 SIRT4 PRDX2 MTIF2 ITPKC PATZ1 OSGEP UBE2J1 RAD54L SKIC3 PRKRIP1 SNRPA UTP23 ZMYND19 ATM GNB4 SLC25A38 CASZ1 PACS2 SPPL3 ZC3H7B UBASH3A
DLL4 VDAC1 S1PR2 RNF213 IFT172 SLC10A4 LRBA COMT DCUN1D5 MED19 ASNS SMIM1 PNPLA7 ZNF346 PPP1R27 FARSA RSPH14 GULP1 RBM39 PTBP1 CCNL1 ZCWPW1 OGT UBA6 PHC2
ZBED11 DPCD CSTF2T TSPAN31 SARS1 C3orf18 EIF2D G3BP1 PIH1D2 ACADSB GSPT1 ZC3H15 ICAM5 COMMD3-BMI1 FKBP1A CTNS FSIP1 BIRC5 CENPU TXNL1 MISO1 ODF4 MAP3K4 PIGW SLC39A7
PPP1R3B OPRL1 SART3 SPSB3 SGTB SPOCD1 ZNF781 PSMD9 TCAP ELOVL7 GPR42 ZNF253 C2orf68 ST13 WDR27 PNPLA8 SNRK MRPL36 VEZT CNRIP1 SLC1A5 MBTPS2 MTHFR LMOD1 MAFA
ARL8B SERINC1 BPNT1 GEMIN2 STRC POLR3GL TPBGL POLR2B FDX1 POLR3E KCTD16 CHMP3 SIK3 FADS1 PLIN3 ZNF347 ZC3H12A AP4B1 DECR2 SEC61B COX5A MAML3 SERINC3 XPO6 ARL5B
ZNF718 ENTPD7 PWWP3A LCN2 TXNDC5 SOS2 NPFF ANKRD39 RANBP9 DCLRE1A PCF11 DDX50 HEATR6 UQCC6 GEN1 RPL9 ARHGAP42 PSTK BOD1 UBTF PDCD6IP OPA1 ADORA2A RANGRF EML4
DNAJB1 MRPL10 JTB FBXW8 CHEK2 FAM78A PROSER3 PHF2 H2AC6 SMCR8 MND1 TSPAN14 PTRHD1 RABGGTB CHSY1 RETSAT TLL2 ACTR1B ERMAP TGDS SLC25A1 ZNF45 PPARGC1A OR2AG2 TAF9
BRMS1 SLC50A1 ZNF790 RBM4B DPP8 PSMA2 YJU2 ZSCAN25 NFATC1 TRIM46 ZAR1L STOX1 ACSM1 GAL3ST4 ASIC1 S100PBP SFXN2 METTL18 ZNF83 KCNRG ZFPL1 TARDBP MARCHF6 ARF3 GCDH
PEBP1 RFC3 DHRS1 TM2D3 MRPL43 C21orf58 PTRH2 HYAL2 RFC2 SLC35B2 KIAA1191 CEP68 XRCC1 IRS2 LRRN3 DNASE2 SHOC2 CLNS1A POU2F1 KDM4D OR6N1 DHX37 C11orf16 RHEBL1 DDA1
ADAD2 BNIP2 RAB31 RTN4RL2 ZNF764 IGSF8 MIER2 ISOC1 MYO1D FBXO48 LOXHD1 BTAF1 SF3B5 MMP24OS VSNL1 LIAT1 TMEM108 TIMM13 CARS1 TP53BP1 L2HGDH SSC5D RPL23 KLHL18 RPL36
FDXR DZANK1 PRG2 BLM UBXN10 HBP1 ORC1 HLF KRTAP2-3 NSMAF SMC4 LSM10 ZNF772 MYCL KLK1 FBXO46 CMTR1 DHTKD1 PINK1 ATG16L2 EEF1E1-BLOC1S5 RMI1 ELF1 MAPRE3 EMP3
AZIN1 ACTL6A MED21 SQSTM1 BUB1B KLHL4 CSNK1G3 EIF2B2 CACNG7 PREP WDR87 FAM135A RPS21 KLF16 RBM48 LAMB1 RAB11FIP5 MRPL4 C2CD5 NCDN PARN PEX39 ME1 WDR12 IGLV1-51
MAP2K3 SLC4A8 HDAC6 ELAPOR1 CEBPZOS PLEKHO1 ANTKMT GGPS1 BCAP31 UCKL1 LMTK2 SLCO2B1 TOM1L2 GPR158 LUC7L GON4L SUCLA2 KLHDC10 STX7 ZBTB8B GNAI3 FNDC8 DNAJC16 PPP1R21 TIPIN
VAMP8 TXNDC9 EXOC7 ZNF558 C1QTNF6 RSU1 RRAD DYRK3 SPIRE2 SNX5 ZNF564 CLIC1 ELSPBP1 DENND3 SPATA12 HGS RAB10 ERMN ITGB8 PPTC7 TMSB4X GRSF1 C5AR2 ZNF276 RASL11B
ANKRD6 H2AC20 BAHCC1 E2F3 ZNF788P BARD1 NUP93 VTI1A MGST3 MFSD2B MAFB OTUD7A NUCB2 NDUFS6 ZNF433 LIMK2 PPAN LDHB MAPK3 ARHGEF37 PIGX LRRC63 UQCR10 ZNHIT3 C1orf174
GVQW3 FAM32A STMP1 KLHDC1 WDR53 ITGA7 TPD52L2 P2RX4 KCTD2 GTF2H5 OXTR ID3 TMEM182 TMEM191B NELFB TNFRSF1A KCNJ4 FNBP1L KRTAP10-6 LSMEM1 DNAJC1 FIBCD1 PER3 ZNF844 VPS9D1
SSBP1 PARK7 KCNAB2 TCN2 MUC20 CDC42SE1 COQ7 MOB1A KCNJ6 MRPL34 NADK2 NACAD XPC SERGEF MAPRE2 PTMS QNG1 TNIK ATRIP DENND6B ITGB1BP1 SDR42E1 TIRAP ZNF550 CCDC28A
VPS36 RECQL EXOC8 EPN1 NLK TRIM24 MROH8 PEX6 UTP20 SYTL1 STK17B COQ3 SLC25A53 MRNIP RUMY1 OR51Q1 HSCB GAB1 HNRNPAB SYCP2 MAGI1 ARHGAP30 RBBP7 BLMH SOS1
CD14 ADRA2B CMTR2 NPRL2 BTBD8 RBMS2 ABCD1 ATF2 GFUS PRICKLE1 UBXN2B SOCS2 CIB1 APOA2 RPS11 NTAQ1 EXOC1 TMTC3 CALR TSPAN32 TMCC1 TSHR A1BG L1CAM IL19
TLK2 PRKCH PCDH1 TTC34 AKAP7 GADD45B SRFBP1 EFHC1 ZCCHC14 KDM5B LAMTOR5 GTF2H4 HSPA5 ARHGDIA UBE3A NECAB3 ELAC1 RPL22L1 DHX40 RPS9 ABI2 CHCHD6 ADAMTS4 ENO1 TM2D1
TESMIN UGGT2 PCNA RPS18 PHF20 ATP9B RPS3A C1QL1 AHSA1 CTSD UBAP2L TMEM14C ITGB1 RGS5 CDC14A ADAM9 IGSF3 CGGBP1 METTL17 SLC31A1 RALGAPA2 CPPED1 IQCE SPOPL FAHD1
PHAF1 CCNB1 PDRG1 SPRY3 MAPK14 CAPRIN1 CD164L2 MICOS13 P2RX7 ASB13 GPR85 KHDRBS1 CAMK2N1 IZUMO4 PAIP2 USP45 RASA2 MAP3K2 GTSF1 RBP5 SON BDH1 SAP30 ZNF484 ZNF699
SENP3-EIF4A1 NELFA INO80B-WBP1 ZNF791 TCTA ZNF473 UPK2 ZC3H3 ATP5MC1 GPSM2 WDR1 HSD11B1L PPCDC ZFYVE19 PBK DGUOK MYPOP ZNF248 SYT3 MED14 ZBED8 TEX2 MINPP1 VMO1 EXOC5
FBXO44 RAD54L2 SZRD1 NR2C2AP RIC8B MSH5 RSPO4 SUSD6 SLC6A20 WASHC5 STK4 SETD6 TEF CASP9 GRINA SEPSECS UBE2Z ZNF33A AP1G1 HM13 CCDC159 SETDB1 PDF SAT1 FANCD2
VMA12 ZNF616 NEURL4 CCDC174 EFCAB11 RHBDD3 NKD2 SCMH1 ATP7A BTF3L4 ZNF423 TMEM230 ABHD1 IQCC RNF11 LDHA MRPL55 DENND1A EPS15 PHYKPL CLK3 CAST DMRTC2 TRAJ14 AP3B2
TMEM68 GDF5 LMO2 VRK1 CASTOR2 LCOR CEMP1 STAR HNRNPA2B1 METTL16 ENDOV INTS13 FGF18 ADAMTSL4 TMEM126B GRIN3B ST8SIA4 DENND4B ATP6AP1L AK6 XRCC5 RAD18 ZNF628 PLCB3 FBXW5
CPED1 MIF RAD21 ZBTB7A KAT8 PLEKHN1 CCDC77 HOXB4 TAMM41 SKIC2 TRIM39 CWF19L1 OSBPL10 POU6F1 PGGT1B C22orf39 NDUFB6 MED15 ELP2 CEP131 DNAJA2 CEP55 SMPD1 RCN2 CALB2
CDC42EP5 BTBD3 NXPE3 E2F7 RPL7L1 HOXC5 APOBEC3D SLC35E4 NDUFA13 SAP30L RPAP3 KCNC4 TCF25 ACOT11 GFRA2 AP5B1 OGA MAP1LC3B2 TBCE ATAD2 SPINT2 NF2 SPACDR RBM14 CSNK1E
HTT DNAJC17 NANOS3 TRIM28 EPS8 GPR37L1 RINT1 TMIE ETV5 ZNF10 BAP18 AZIN2 IRF1 TIMM17A CDC73 HMGXB4 SPATA2L RBAK IGLV3-10 DNMT1 CDK12 LRRC41 STT3A MTG1 NOC2L
IPO9 SCARA5 EEFSEC SPTB NAXE FAM76B SLC27A5 RGL2 TBC1D9B SLC35A4 LAPTM5 BMF ANKRD36B ZNF551 TMEM67 KANK3 ZFAND5 RBM12 MAP7D1 TLE6 BOK G2E3 CTH VAMP1 RYR3
TEX48 RFPL4B CCND2 TUBB2A NCAPD3 ARHGAP23 THOC1 SMCO1 GMPR UBE2H ZNF821 KIF26B ATP5MJ YARS1 RABL6 HTR1A MYO1F PSMB6 GBA1 BRF2 GTF2I NDUFB10 EPS15L1 DPH2 TRPM4
PFKM NEMP1 GDE1 GPRASP3 CEP152 TSEN54 MAZ RASA1 MIMS1 CHMP5 BTBD10 EMC4 ZNF649 MRPL50 EBPL METTL23 EPHB4 RPL11 IFT122 MYD88 TCP1 CUEDC2 CYB561A3 ETFRF1 THSD8
MAST3 VPS26A TMEM87B REV1 HEMK1 HSPE1 ATPSCKMT CREB3L2 CDK5RAP2 ATP6V1C1 FLOT1 PEAK1 CAMLG OSTF1 CEP70 SLC2A11 IP6K2 PALD1 BUB1 CCDC3 NCAPG2 NIM1K MINDY1 YTHDF3 LENEP
PITHD1 RPL32 BLTP3A SCAI AJAP1 C1QC ALAS1 BUD13 MAPKAPK2 FADD IL17D HPF1 HINFP ZNF837 CEACAM19 DOK1 H2AC25 MAT1A PRR19 BRWD3 CTR9 COXFA4L2 TSLIG3A SLC35A5 PHKB
ERI3 TMEM132A STXBP2 AHDC1 DNAJB12 NDUFAF2 DNAI7 CNIH1 CCZ1B BAP1 RTL8C ANGPTL6 HSD17B8 PIP4K2C PLIN4 COQ4 FBXL13 MAPK8IP3 SRSF5 RBPJ SRF ITGB5 WWP2 TRAPPC3 OCIAD1
ANKRD11 ZFP30 KCNH4 SRSF2 ZSCAN21 PWP1 RNF14 TMEM191C GLI4 KIF15 SPPL2B PPP1R12A DGKE TKFC LCLAT1 DBNL ESCO1 CDC42BPA TMEM242 TCF12 SEC24D MYL6 HTATIP2 TRIT1 TRMT5
PRR11 RBAK-RBAKDN TRAPPC6A ZNF783 FBRS AIRIM BOD1L1 NETO2 ALG11 RNF216 GPR180 ZZEF1 NUDT6 PFKFB4 C2CD2L GLB1L CECR2 TNFRSF1B CSNK1G1 SLC67A2 RAET1L LIPT2 TRMT112 IL5 RTTN
NOMO1 C1QL4 NTPCR SLC10A7 TAP2 MSMO1 SLC2A2 TBPL1 VCL EXOC2 TTLL13 LARP1B NFE2L3 FAM227B TYRO3 SLC31A2 TIMM17B TADA2B TMEM217 FANCB PSMD7 NUP62CL MTRFR NKRF NAB2
FAM24B LONP1 RNGTT ACVR2A MRPS7 NRROS SLC25A12 MRPL30 OXNAD1 SEC24C NUS1 EHD1 GRB2 GSK3B TRGV10 AZU1 TXNRD2 GALNT7 ADCY7 BNIP1 MARCHF8 NRAS PARP2 BRI3 ZBTB47
HNRNPD DDX49 SULT1C2 COPZ1 M1AP PRR3 EPHA4 RUSC2 BCL7C PODXL2 TTC19 TMEM256 RPF2 MAP1S CHMP7 ZPBP PAIP2B ADCYAP1 ARPC2 CA14 SLC30A4 NAT9 VPS50 IRAK4 LRCH1
LIMA1 NAA35 DGLUCY ZNF823 RAB11FIP2 ADAMTS7 PGBD4 SLC24A1 ZNF664 NUDT5 G6PC3 PARP14 SDC1 EZH1 SKIL SERPINF1 NFATC2 ZBTB17 C19orf73 ASL GABPB2 NICOL1 SMAD4 INPPL1 PKN2
MCRIP2 CDK9 MGAT4B AIMP2 LRRC37A3 PTPRF GNPTG SLC25A33 H2BC13 PTCH2 RANGAP1 ZNF416 GPN3 RAB14 N4BP1 INTS9 RFLNA SF3A1 CHD1L TRIB1 MRPS14 NGRN PRPF38B DPF1 ABHD11
